Organism: Mus musculus
Source: miEAA, miRTarBase mature

microRNAs (3):
mmu-miR-130b-3p, mmu-miR-181b-5p, mmu-miR-29b-2-5p

microRNA set: Tgfb1
